SHB (Homo sapiens): relations recorded in MSigDB transcription factor motif sets

SHB has its expression controlled by ESRRA; GTF3A; TFCP2.